Gene set: ribosome assembly (GO:0042255)
Species: Caenorhabditis elegans
Database: WormEnrichr library Coexpression Predicted GO Biological Process 2018
Set type: genes predicted for the term from their co-expression with genes already linked to it

Genes (182):
abce-1 abcf-3 acl-7 adss-1 asg-2 atad-3 bop-1 byn-1 C16A3.6 C25G4.2 C37C3.2 cars-1 cdkr-3 ciao-1 cox-15 cps-6 cpz-2 cri-3 cyc-1 cyc-2.1 cyn-3 daf-31 dars-1 ddl-3 ddp-1
dhod-1 dis-3 drr-2 ears-1 ech-5 ech-7 eef-2 eelo-2 eif-3.B endu-2 erfa-1 F09E5.3 F46B6.6 F56B3.11 fars-1 fars-3 fce-1 fkb-6 gas-1 gfm-1 gldi-1 haf-4 haf-9 hip-1 hmgs-1
hpo-29 iars-1 iars-2 ife-1 K10C3.5 kat-1 lars-1 lias-1 lon-1 lpd-6 lpd-7 mac-1 manf-1 mans-2 map-2 mars-1 mlc-2 mpk-2 mppa-1 mppb-1 mrpl-11 mrpl-16 mrpl-39 mrpl-41 mrpl-47
mrpl-55 mrpl-58 mrps-12 mrps-15 mrps-18B mrps-2 mrps-7 mrps-9 mtrf-1L mtss-1 nars-1 ndab-1 ndua-7 nduf-6 nduf-9 ndus-8 nduv-2 nobh-1 nog-1 nol-16 nol-53 nsun-1 nsun-2 nud-1 nuo-1
pars-1 pas-7 phb-1 prdx-6 puf-12 pyp-1 R07E3.1 rab-19 rab-39 rack-1 rbd-1 romo-1 rpl-10a rpl-10L rpl-11.1 rpl-11.2 rpl-13A rpl-14 rpl-15 rpl-17 rpl-22 rpl-23A.1 rpl-23A.2 rpl-24 rpl-26
rpl-29 rpl-3 rpl-31 rpl-34 rpl-35 rpl-36 rpl-38 rpl-5 rpl-6 rpl-7 rpl-7A rpl-8 rpl-9 rplp-0 rplp-1 rps-10 rps-14 rps-15 rps-16 rps-19 rps-20 rps-21 rps-23 rps-27 rps-27A
rps-3 rps-4 rps-5 rps-7 rps-8 rps-9 rpsa-1 rpt-6 rrp-1 rrsr-1 rsl-24D1 sid-2 skr-3 spg-7 strt-10 tag-151 tars-1 timm-23 tpi-1 tufm-1 tufm-2 ubq-2 umps-1 vars-1 W09C5.1
wars-1 Y32F6A.4 Y45F10D.7 Y53C12B.1 Y53G8AR.8 Y61A9LA.10 znf-593
